Pseudomonas Transcriptional activator protein LasR (Pseudo LasR)
Therapeutic Target Database, preclinical target

Gene: Pseudo LasR
Function: Transcriptional activator of elastase structural gene (LasB). Binds to the PAI autoinducer.

Drugs by highest clinical status
Preclinical: 3-Oxo-C12-(2-amino-cyclohexanone); C30
